TAF15 (TATA-box binding protein associated factor 15) (part 1 of 2)
Homo sapiens, TFLink, small- and large-scale evidence

Targets (6728):
RSPH3, VIRMA, C8orf82, RGS19, SEC63, ZNF785, GSK3B, TOMM40, AARS2, CDYL2, RHBDF2, CCDC6, NUBPL, TAB2, C8orf58, TUBB4A, TMEM232, PRDM11, CYB5B, PHF23, MLC1, TRAF3, EFL1, ZCRB1, PPP1R42,
TELO2, SYNGR4, SYT17, SREK1, RAD9A, GDNF, AGPAT3, RCC1, SMUG1, WNT4, WDR25, ABCG2, GORAB, MYO9A, EEPD1, PAICS, CDK19, TTC7A, BCL6, ANTKMT, HSDL2, SIRAL2, DENND5A, UNC5C, ZNRF1,
TLCD5, THBD, RPS18, PALLD, ERP29, CIPC, GFI1B, AFF3, DARS2, ANGPTL2, MFAP3, GNAI3, URB1, ATG9B, B3GAT1, METAP1, IL17B, MICU3, GABRB3, KLF13, EXOC3L4, RAB6B, C1orf87, CYB5R3, RAB6D,
COQ10A, SEMA3F, RNF187, YME1L1, TMEM129, NIBAN2, SMIM29, DCUN1D1, GPR75, SGK3, PRODH2, RMI1, YTHDF2, MMP2, ZNF322, ATP1B3, TAX1BP3, LMNTD2, HACD1, SF3A3, KCNQ1, HACL1, CLCN6, NDE1, DLX6,
PRSS53, GREB1, SYCE3, EMSY, PRPF6, TM7SF2, PIGU, CETN2, FAM117A, RTBDN, LMBR1L, PREPL, NAPG, MBNL1, LATS1, SF1, CSNK1G1, CORO7-PAM16, GNPDA1, H2BC4, SAE1, TMEM248, TLN1, KLK6, ASTN1,
CRACD, KLF4, PHF6, CDH4, SSH3, OARD1, ATG4A, ANKS1A, SNRNP40, RNF144B, FAM13B, HERPUD1, FNDC11, NCAPH, RARA, AGA, TAF1B, ERLIN1, BAG4, LRRIQ3, HENMT1, EFHD1, SYDE2, FSAF1, GALNTL6,
PMS1, SEPTIN5, MTSS2, ELOVL2, ZNF446, AFF1, PLEKHB1, KCNJ10, KIAA1671, NFX1, ACOT13, TRNAU1AP, CTSC, MPP3, ATRX, SAXO2, PELI1, MTHFD2L, PCMTD2, WNT2B, TXNRD2, RRP36, ITIH4, PPP2R3C, CCDC68,
RPS23, TTC4, FZD6, SPHK1, ULBP2, CNGA1, ZBTB38, SLC34A2, SRL, HMGA2, MRPS27, NFE2, CXXC1, FANK1, NEK4, SLC67A1-AS, FILIP1L, RPS12, ZNF596, GATAD2A, SFR1, CCDC77, MT4, FANCB, KMT2D,
NFKBIA, FAM133A, SKAP1, PPP2R5C, PARPBP, NIPAL1, DEF8, MTRR, SPECC1, TBC1D31, RPL13, ABCB9, DNTTIP2, HLF, DNAL1, CEP78, SEC23B, CENPE, FHIP2B, PPP1R14A, ATF7IP, CALCOCO1, SIX5, TRIM9, SEPTIN7,
EML6, DCAF12, TXNL1, SLC39A3, SLC9A1, SMIM24, ZDHHC20, TCIRG1, LMNA, SLIRP-OT1, AMZ1, INTS6, MRPL58, ZCCHC9, UNC13D, TBL1XR1, DGLUCY, PLXNB2, IL4I1, PRSS36, ZNF71, TRRAP, RSF1, NR2E1, SIAH1,
ZNF507, TLE1, EXOC3, CEP104, RWDD3, DOP1A, PSMC5, SUPT6H, SSNA1, PLEKHM3, MN1, DTD1, ACOT2, CLUH, PRSS41, JMJD6, LRP1, PSMD7, ZAP70, ATL1, FTSJ1, RSAD1, ZNF419, TGIF1, IRF4,
CYP27A1, KATNB1, ZSWIM6, URB2, LTBP3, ZNF653, CLEC10A, HNRNPA0, GPD2, CSNK1G2, GALNT10, PHF10, DHX33, SPTLC2, UBE3A, RASSF4, RILP, GNB2, KDM6A, NUDT14, RPLP1, TSTD1, STEAP1B, RRM2B, ZNF408,
ZNF75D, OSBPL3, IVD, PHF13, TTC14, MSI2, GSTK1, ANKRD18A, GPANK1, BCL2L13, KCNQ2, SUMF1, GPR137C, SLC25A28, VAT1, NOP56, ST6GAL1, ADGRL3, GALK1, RALGDS, COPRS, FAM53C, NIT1, PPAT, DENND4A,
EYA1, SLC35C1, GARNL3, C7orf25, THAP10, SLC27A5, MAPK6, SMPDL3A, PPIL4, PABPC1, IL10RB, ZFP30, MOB4, PRMT7, CHMP4B, SEMA3B, ZSCAN10, KEAP1, VARS2, SPPL2B, CADPS2, TMEM229B, GEMIN4, NSUN6, ZNF775,
NBPF26, RNF181, KCNQ4, EVI5L, GPR6, SERTAD2, TRIM32, NT5C2, RABGGTA, LSM5, TYK2, CALM3, NKD1, RPS20, NET1, PITPNM1, ARHGEF15, KANSL1, WDTC1, ELOF1, HOXA11, ZNF843, AHRR, DIS3L2, HSPA14,
IARS1, OGFR, SLC71A3P, PITX1, PPAN, ALKBH3, HSD17B4, IGHJ6, SLC43A1, PER1, NOL4L, SALL4, TRAPPC2B, ASAH2B, DNAJC25-GNG10, MAX, PIEZO1, MAP3K9, PLAGL1, ITSN1, ANKRD52, PRPF19, VIM, TASOR2, PUS7L,
CKAP5, CNOT2, SNAPC1, C6orf89, BCAR3, CYRIB, SECTM1, TUBA4A, UHMK1, RPUSD1, LYRM1, HOXC13, RBIS, SC5D, CUL5, PRTN3, HOOK2, PLPPR2, L3HYPDH, ENPP3, NPR3, KDM2B, TMEM260, HMGCS1, ZNF704,
MGAT3, DNM1L, CD160, MIR9-1HG, TRAPPC5, PMAIP1, REV1, IRX3, SLC39A8, GLUL, FARP1, EXO5, TENM2, FBXL5, VPS13D, HIBADH, ZBTB20, TRIM46, GRPEL2, ZMYND12, BRCC3, INSR, CNOT6, RALBP1, SLC15A3,
MYBL1, MBNL3, EEF1AKMT4-ECE2, SUSD4, SF3B1, GAS7, BTBD10, CERS6, IFNAR1, MCF2L, PLXNC1, AIG1, MAP1LC3B, ETS1, MDGA2, POPDC3, SORBS1, FGFR1OP2, NCOA4, ADSL, SRPK2, THAP12, H2AC20, TFIP11, EEF1E1,
HMMR, NPHP1, TTYH3, FLT3LG, RBP4, MAP3K3, CNEP1R1, HSF5, DLL4, SACK1H, G3BP2, ADCK1, CCDC38, EHHADH, SLC9B2, CHPT1, DPY30, PIK3AP1, ABHD4, TPO, NDOR1, RHNO1, TMCO4, ANKFY1, YTHDF3,
ASB16, ERGIC1, PUM2, FITM2, SH3BP1, PPIG, KIF1A, KIF13A, STARD3, NME6, SLC44A1, TTC21A, HTD2, FADS2, CCT5, ATF7IP2, APOB, RBM45, CYB5D1, TARS1, NELFA, COL7A1, KHSRP, ACVR2A, SYNE1,
SQLE, MATN4, PEX6, DGCR8, CCDC9B, SNU13, RSPO3, PIN4, GLIS1, IL11RA, DGAT1, XIAP, ANKRD54, SLC35B2, FANCA, MMP15, C2CD3, C21orf91, TOLLIP, ZSCAN20, UBB, WDR89, RPL39, POC1B, BLOC1S4,
CYLD, LRRC37A3, SFRP5, FRMD4B, DNM1, TSN, KATNA1, SRCIN1, TMX4, BCAT1, H2BC26, LRRK1, ALG3, LHX3, NINL, KANSL2, INCA1, VPS51, DBI, ZNF780B, RBM15, NR1D1, ZNF571, SFT2D1, PTP4A2,
ACY3, RAB32, BCL2, TXNDC17, CSNK2A2, CROCC, PCM1, TMEM25, CAMKK2, CTIF, NOP53, HCFC1R1, FIS1, ZBTB17, DNAAF19, ARB2A, VPS13B, CHCHD2, NAGK, CIB1, STARD5, BACH2, ZMAT1, GSTP1, FLOT2,
HEATR5A, ZFHX4, SYNGAP1, PAPSS1, UQCC5, KLHL32, SPEN, CDC26, MORC4, NDRG1, BACH1, ZC3H12D, NRXN2, NRN1L, POC5, EXOC3L1, RPGR, ADGRG3, EIF2D, VIPR1, ZFP90, ABHD16A, ARHGAP10, FAM177A1, CFAP74,
FLVCR2, RRAGA, C1QTNF5, BHLHE40, LAMTOR5, ZBTB37, NHP2, CFAP61, MCM7, COXFA4L3, UTP18, SACK1A, EGLN2, PEX16, DCLRE1B, ZC3H13, SLC30A3, ZNF582, PPCDC, SLC1A2, ARV1, SINHCAF, F3, ITGB1, DIP2C,
RBM19, EIF2B2, MYO7A, JPT2, TAGLN, CBR4, FBLN2, SCAND1, DBNDD1, MRPL52, MAD2L2, ZNF682, ABHD6, PYGO2, BTG2, SYP, MSH3, MRPL51, PREX2, JMJD4, SSU72, WASF2, HSPA2, TRIM52, NMD3,
ZXDC, HNRNPC, ADPRH, ARMC6, RDH14, ZNF391, BICDL1, TMEM225B, DOHH, GINS2, BIRC5, AKAP17A, GSTM5, PSMC3, HDHD2, PIMREG, CGNL1, CAMK4, ADSS2, PPP1R3E, PFDN2, CYP4F22, AKIRIN1, PYROXD1, SPDYC,
HERC3, PCK2, BZW2, CALML6, ANKRD42, FERMT1, EFCAB5, S100A16, STMN1, IFT74, MPRIP, CLASRP, TMEM185A, RAB11A, POLE4, C19orf85, ZNF623, JCAD, H2AC7, FA2H, SPRTN, COG5, SEC24B, UBE2R2, SEC31A,
BCLAF1, NEURL4, FAM161B, POU2AF3, PTCD3, SLITRK3, PIP4P1, FAM151B, CEP43, ATOSA, PEX13, CRELD2, MUC17, RANBP6, RDH11, PTGER4, KLHL22, PODN, ATF7, IGLV3-9, PNPLA8, TNXB, PIM3, CCDC159, CCER2,
DELE1, ZNF490, RHBG, FAT1, UBE4A, ZFYVE28, R3HCC1L, DMTN, TAF9, CCNT1, HTATIP2, PPP2R2A, POLI, RPS9, RTN4RL2, C6orf47, CMC4, KIAA2013, OLFM1, COL6A2, STMND1, CDC42EP3, DCP2, PKD1L2, ZKSCAN7,
CHRNA2, SLC17A8, IFNLR1, GTF3C6, EXOC8, NAA30, HSPA1A, LEMD2, COX7A2L, OIP5, MBIP, SAMD14, FSIP2, ORAI2, SMARCE1, LONRF3, KCMF1, RRAGD, SIPA1, FARS2, PIGB, ZNF778, NOL11, SYT2, SCNN1A,
NPTN, DOLK, ZHX3, ZNF281, SPAAR, TTC39B, RFLNA, ANKRD45, SULT1A2, SLC25A4, ALG5, IRF7, B3GNT7, PABPN1, TGFBR3L, CCDC51, DNPEP, SLFNL1, PROKR1, RBM43, TTC39C, CAPRIN2, ST6GALNAC2, EMC3, ATP6V1F,
API5, MASP2, PGGHG, CLIP4, SH2D5, RGMB, ADAMTS6, LEMD1, NPC1L1, PDGFC, CLIC1, CASK, GLI2, VWA1, PPP2R2B, GNA11, TMX3, MTCL1, BRICD5, COG7, GPAA1, SLC5A2, SMARCAL1, DHX35, CLIC4,
GATA6, GNAL, VRK3, PCDH10, OSMR, DGUOK, ANGPTL8, SAMD4B, NAT9, CCDC142, ZNF853, DHRS2, CARNMT1, ZNF619, SLC9A4, ZNF546, PRICKLE1, GYS1, ELAVL1, MOSPD2, NLRC5, HMCN1, CAB39L, LRRC27, TBL2,
IPMK, H2BC12, BCL7A, SPATA17, RNF157, MIS18BP1, MNAT1, DYRK3, PMEPA1, KANK4, HNRNPH1, BTBD2, MLLT6, YRDC, GADL1, CCDC178, LRRK2, BRD3OS, JRK, USP14, SLC35F3, TBC1D14, CA13, GDE1, CEP295,
GMPPB, DNAAF1, DDX42, SLC9A7, FBRSL1, UBA52, HSPBAP1, CPSF4L, TCF4, RAN, SGK2, SLC10A7, GFPT2, PPP1R3C, GLI3, GPC1, SUPT20H, ADAM2, PPP1CB, TP53I11, POLG2, JDP2, OTOG, GJC1, ROCK2,
SMARCA2, HDAC1, LMBR1, MDH1, CSNK1E, PRPF40A, ATP6AP1, LGALS3BP, UQCR11, PLCH2, LMTK3, ARFGAP1, FBN3, GABBR2, EPHX3, DAP, CDK10, ABHD14A, MISP3, GALNS, TNPO2, MAT2A, CEP120, QSER1, TMEM230,
TMEM9, MDK, TIMM44, SPAST, PSMA1, CACNB3, IL34, IRAK4, ATP11A, RIPPLY3, SMCO4, PPP2R5B, C9orf43, SLC25A53, CDS2, USP3, ZNF321P, BEND3, POMC, ZNF177, HYAL2, PPFIBP1, CTDSPL2, ZNF443, MBTD1,
SLC25A14, RHOT2, KCNS3, CLMB, NICN1, PPP4R2, CRYBG1, ANAPC7, ARK2N, HGS, URM1, ZNF616, CHURC1-FNTB, FUBP3, EHBP1L1, IGF2R, GABRE, TAF15, PEX26, CARD10, OGFOD1, CFAP20, GBA2, TESK1, NPHP4,
UBXN8, CDC73, SEC24D, TUT7, COA8, TIPIN, DDX54, C20orf144, PFKM, F2R, C2CD2, SRRM5, SPATA18, LRRC14, CFAP69, FBXL2, HERC1, ANKRD34A, TSC22D3, SCCPDH, TMED3, ISG20, MYC, CYP27B1, POP4,
SAXO6, JARID2, NECAB3, INS, EXOC6, UQCRH, HSCB, DHX30, TCEA1, ILRUN, TMED1, ITGAE, ZNF84, NDUFB8, RIMOC1, CRAMP1, PHYHIPL, ACKR5, C5orf15, MEX3B, EPM2A, MRPL53, REST, MGST1, C15orf61,
PPM1N, PARP9, TATDN2, IFITM10, NBPF15, TPRN, GAB2, CISH, CAMK2D, PELI3, TUFT1, ARID4A, CACNG2, TMEM242, RPL23A, RPS24, RSRP1, TEAD1, RPS14, BPNT2, CASZ1, ZNF30, SNRPE, TCP11L2, ALKBH6,
AMIGO2, YIPF7, BAG5, KLF2, KCNJ6, CDK5R2, CTBP2, RELL2, CFAP300, HHAT, CERCAM, TINF2, DVL2, NEIL1, MORF4L1, MISFA, NUDT9, BAHD1, TRIB2, ZNF143, CCZ1B, B4GALT5, TOR1B, MPND, CDC25B,
SLC38A6, JPT1, MAD2L1BP, MBD2, FAM114A1, NSUN4, CCDC107, TMCO6, CSTF1, BIN3, HDDC2, GVQW3, FOXJ3, SLC9A2, LYPLA1, ZBED11, FAM149A, MPV17L, LUC7L2, ZCWPW1, ADRA2A, RAB3IP, SERPINI1, H1-4, CREBRF,
PFKL, RCE1, CEP83, SOD1, MED14, ZSCAN18, ATF5, MYH9, RBCK1, BRD9, CACNG6, SLC25A42, SPACA9, ATP5MF-PTCD1, DOCK11, KDM4A, CCNE1, TRAPPC6B, EIF4B, SPATA1, LPIN3, FAM241A, OAT, MRPL44, ACOT9,
PPRC1, SNX13, CARD14, HACE1, NUDT4, OLA1, PNN, MED9, MTERF1, NOB1, MTERF3, SLC66A3, ZNF879, B4GALT7, CFAP68, ST14, GFRA2, MRPS7, BHLHE22, POMK, CLIP3, ABR, MT2A, BPHL, CMC1,
SLC17A3, METTL21A, STK10, ZER1, KIAA1549, RNF138, ACACA, NEK11, TUBG2, RBBP6, ANKRD44, DCAF1, GOLGA3, PUF60, LIMK1, FBXO31, ZNF700, LAMC2, KRABD3, SNAP29, DAPK3, CD22, ARF1, EXOSC9, SIGIRR,
MAP3K11, TRIM28, GRIFIN, TAF13, GLB1L3, KATNAL1, MORN2, TMEM39B, PAWR, DCAF11, CAB39, RXRA, ZNF451, HMGB3, RHBDF1, LSM8, HK2, NDUFS3, DDX17, EDF1, DENND1C, GALNT14, SLC17A9, PARM1, SPAG9,
MFSD11, STEAP1, CT62, MDH1B, ZNF709, HILPDA, C18orf54, E2F3, GTF2B, ZPR1, ZNF169, DNAAF11, PTDSS2, SCAMP2, TEAD4, EXOSC5, KHDC4, NR1H3, PDP1, PRELID1, SEPTIN6, ARHGAP27, DENND1A, CD72, PIP5K1B,
DRC3, PEX5L, ZBTB25, CAMLG, NSFL1C, TTC33, DMAC2L, HSPE1-MOB4, ATMIN, SLC4A8, CPNE5, SERHL2, GREB1L, CLDND1, FOXO6, LYSMD3, IGSF8, ZC3H18, PUS10, TIFA, KIF1C, AVL9, GLDC, CUX1, DUS1L,
GBX2, ADD2, MGA, ZNF609, TRIM41, SPACA6, NSMCE1, LNPEP, ADPGK, GPX1, GTPBP4, FMNL3, ILK, COA5, TAMM41, DMTF1, EVC, SYCN, ESR2, GEMIN6, CTSH, PIGG, RANBP1, TMEM62, TUSC2,
ZNF621, SOD2, DLST, SSPN, PRDM8, ARL1, GGT6, PLPP5, DHRS11, HEATR1, SOCS4, ATP7A, FBXL14, RGS3, VPS26A, PHOX2A, IPO4, MSH2, MYLK, FEM1B, TBC1D16, BUD23, TXNIP, INHBE, RAB3C,
FAM228B, SND1, ARL14EP, SDR39U1, USP31, BTRC, USP39, PRORP, TRIOBP, GPX4, KLC1, SNRPD3, NAA60, NDUFAB1, ZNF345, CCNK, TLDC2, EPC2, PYM1, CROT, ENKD1, CHD5, RPL37, ANKRD33, MON1A,
DCAF10, TSHR, SBNO1, NPL, INIP, DDR1, NSA2, DUSP6, P4HB, SPIB, UMPS, FRA10AC1, ABCF1, TFR2, HNRNPD, PPP1CC, NOC4L, OLFM3, G6PC3, MTRES1, GTSE1, PRR14L, JAKMIP1, BIRC3, COMMD4,
AP1S2, DKK1, RHBDD1, GRM8, SLC35E4, RPS3A, DNAAF3, RBM25, ZFP62, ADORA2A, RASL10B, SKA1, MFSD6, RHOC, STK35, DPY19L4, TEKTIP1, ABI3, EPHA7, BEX3, ECD, CTNNBIP1, UQCC1, TP53, MRPL50,
NFE2L3, AP2A2, RAB20, PALD1, FBLN7, RAP2A, CTNNBL1, GRB10, KCNK12, ERGIC3, PSMG4, OPA1, EPPK1, RCOR3, ZNF335, ANKAR, S1PR5, EPB41L4B, LYPD6B, NCAM1, CPNE2, SSX2IP, ACHE, WDR11, TUBB4B,
HAGH, CKAP4, CDKL3, RADIL, WDCP, PAK1, ANKIB1, NDUFA12, EPM2AIP1, CLDN14, ADAM10, RXFP3, LYRM9, KDM3A, PIM1, CNOT6L, NOTCH2, NEU1, CCDC7, MRPS15, MELK, FYCO1, USP18, RBFA, TNNT3,
PNCK, SYNPR, NECTIN2, DDX56, ZC3H10, BROX, ZBTB7B, TRABD, WFIKKN1, KIF2A, UNKL, MCPH1, APBB3, MPV17, SYT7, NDUFS1, STAT1, PCTP, PECAM1, BCCIP, FZD4, ZNF26, LMX1A, ZNF215, AASDH,
NOM1, ITPA, ABTB2, NXPH1, EFTUD2, ZNF134, CTCFL, CBX1, MAD2L1, CEP70, TENT5A, CMIP, MLKL, CNN2, PMEL, STRADB, KCTD20, WHR1, TMPRSS6, INPP1, MANEAL, MAZ, NEK10, ARHGEF19, CTNND1,
ZGPAT, OPRL1, GLIPR2, TNPO1, BTG1, APLP2, C15orf40, ZC3H12A, SVBP, PDHA1, MED31, IQCE, IQCK, PRKAR1A, PDE2A, PLOD2, ZZEF1, IL10RA, ZC3H7A, ACADM, ZNF684, TERF2, MIA2, LIG4, BCL7B,
PANK3, SLC2A11, ATP5MJ, SPINDOC, AZIN2, TMEM164, CUL7, TMEM128, ZNF675, IZUMO4, SMG6, PRUNE2, ELMOD1, ZNF692, CCDC30, IRX4, CAAP1, CSAD, NHLRC3, SNX18, PLAG1, LDHA, CCT4, PRSS8, PLEKHA7,
GDPD5, BRAT1, IGDCC3, TRIM14, SARAF, YTHDC1, FXYD4, THY1, GXYLT1, TFAP2C, CACFD1, KDM2A, ZRANB3, IRX1, INTS2, CCDC121, TBC1D25, SLCO6A1, CRABP1, ZNF217, POLR1E, TMEM267, AP1G1, CDC25C, FARP2,
USP40, ZCCHC4, OSBPL10, RBX1, NT5DC2, MRPL46, PRKRIP1, ENDOG, SNTG1, YWHAG, TOM1L2, SVIP, MAGOHB, SLC35E3, SH2B2, PKM, PLEKHG5, ARHGEF7, EIF3M, ZNF688, NEU4, AP1G2, MXRA7, MDM2, TOM1,
TMEM201, NAA40, KCNT1, RHOV, PDCD6, CAMSAP2, ZNF319, MTUS1, HARS1, SLC6A15, POLR2M, WEE1, YBX2, DCP1A, ANKRD31, DHX8, SAXO5, RIF1, MAST1, GNA13, KIAA1958, TMEM250, CXXC4, CACYBP, CAD,
FNDC5, XPO1, HMG20B, OAZ1, CLTA, ZNG1E, MAP4K2, CSF1, COLEC11, HSP90AA1, CD151, RPS6KL1, SUPT16H, IRGQ, NCKIPSD, RPIA, DIXDC1, SS18L1, TWF1, ATG2A, TENT4A, IL6R, RPGRIP1L, NFKB2, AUH,
TUBB, NUDT8, AFAP1, MX1, GYG1, UBE2D3, SCG3, SUN2, DEPDC5, SETD3, CEP170, ADAT2, HNF4G, CTU2, NAGLU, CBX2, IKZF4, KCNH3, COA1, CPSF7, NME1, HAS3, RAB23, NADSYN1, SNX9,
ERAP1, COPZ1, NKPD1, SSR4, ABI2, MED19, S1PR4, PPP1R1B, COPG1, CLN6, PGAM5, SEC11A, NSUN2, EEIG1, CFL1, STK33, WDR77, RNH1, INTS5, HTRA3, MANSC1, NGRN, ALG1, NADK, RAD23A,
NPB, SEC23IP, ATP13A4, FAM229A, PRMT1, TANK, NFU1, CLDN1, HIP1, SHMT1, CEP126, TMBIM1, ACACB, PLEKHA6, FAM171A2, GRIN3B, CREBBP, STK11, BLCAP, BRD3, HYLS1, E2F5, FAM91A1, WDR87, SHOC2,
TRIM13, SLC8B1, FAAH, THEM6, TTC16, DAPK2, NCOA2, ZNF423, EML3, ZNF579, HS6ST1, DOCK6, DHRS3, CCDC97, MGMT, EML1, PDGFB, SPICE1, CDK4, C17orf113, VSIG2, TXNRD1, SCX, GOLGA5, HIP1R,
ZNF765, DHDH, TMA7, NPFFR1, NAA80, CTNND2, RPL14, KMT2C, CUL4A, PLCD1, NCKAP1, PRSS46P, C13orf46, CCS, HARS2, ENAH, POLE, C1orf50, PAF1, DR1, GIT1, MEIS2, PPP5D1P, ARSA, RPS3,
CST6, ROCK1, STX16, ENTR1, DEDD2, MTHFD2, CRIPTO, PDE10A, HK3, CGGBP1, PAQR4, TSLIG3B, NFATC4, SLC16A2, LONRF1, SLC16A10, EPRS1, SPOCK1, CXorf38, CAP1, UFSP2, FPGS, HMBOX1, CCNE2, CDS1,
SLCO4C1, TICAM1, CHKA, PLCB2, RPP25L, CD83, PRPF38A, HES6, PAFAH1B1, XPO6, ARID1A, ARHGEF39, CAPN2, CACNA2D2, EIF4EBP3, AGBL5, ZNF639, ENSA, PDE11A, MECP2, SDF2L1, DRG1, SAP130, ZCCHC24, OSGEPL1,
ESPN, SUGT1, CBLN3, EIF4G1, CEP250, GRM1, ARHGAP21, PSMA7, CPS1, IRAK1, PNPO, EEF1AKMT3, ZNF439, DDX3X, SLC12A8, MAGI1, OGT, BLM, TOX3, FCGRT, PEX11B, RAB3GAP2, H1-0, ZNF611, FAM178B,
WDR62, HOMER3, USP37, ATG16L1, GART, VASP, AEN, SUCLG2, NANS, MISO1, MOB1A, XRCC5, APOE, SH3BGRL2, MAST4, TAP2, BPTF, SORD, ZNF844, KLHL29, TNS2, WRAP53, RIC1, PIP4P2, STAG1,
SLC2A4RG, SCG5, ADAM8, FEZ1, STX8, LMO4, MED12, GCFC2, RASSF7, DYNC2I1, SNX12, CD81, EDEM2, CST3, LMNB2, PDGFD, GPR155, TMEM60, RMDN1, CCDC126, NCAPD2, ZFP36, MAD1L1, NUP42, ZNF512,
VANGL2, H2BC21, MTA3, KCTD8, ZNF276, FLOT1, MON1B, ZACN, SLC25A36, NIF3L1, TRDMT1, IFT56, ETV6, LZIC, CDV3, C16orf89, C22orf23, SEMA6C, TAF12, EMC1, EXOC7, ZNF580, AFG2A, BZW1, C16orf86,
SOCS3, DERPC, VTI1A, VPS35L, SPOUT1, MRPS28, PDXK, GALNT6, SHF, KIRREL2, EFS, ST6GAL2, GARS1, UNC119, LSM3, SH2D6, CPN2, MBOAT7, PGLYRP1, HNRNPA1, BRWD1, SKIDA1, BBOF1, MRPL11, GPR20,
C21orf58, SRP54, AURKA, CNOT10, APOBEC3F, ALYREF, COL1A1, NELL2, ALDH1B1, DTX1, RBM12B, UNC5A, FCHSD1, SPTAN1, ABL2, RPL17-C18orf32, NIP7, BNC2, AMMECR1L, CCDC3, TUBB6, DYM, PYURF, PRAP1, PPP1R37,
ISY1, LDAH, TM2D1, FBLIM1, FGF20, POLR2C, FAM20B, HTR5A, ZFYVE21, C8orf33, ZNF318, TNNI3K, C11orf98, APOC3, KBTBD2, DUOX2, RGS20, TMEM123, BBC3, ARPC2, GMNC, PLCH1, MSMO1, UQCC2, TMEM268,
TNRC6A, OTUD5, ANK3, SRA1, TPT1, DSG2, GHITM, RHOBTB1, MLPH, DDX5, RAB11FIP2, KCNS2, OMA1, TMEM167B, C17orf100, EGFL8, EFNA4, PDE9A, SLFN5, DNAJB11, ADGRL1, PRPF8, ITGA7, QDPR, LRP6,
COPS8, NDST1, CFAP73, CORO1C, UBXN2B, DKKL1, ARHGAP22, EEF1E1-BLOC1S5, MYO18A, SPC25, TDRD7, MYSM1, PUS1, PPP5C, VIPAS39, MRPL40, ZZZ3, MTIF2, SMC1B, DLG4, LDLRAD3, BDP1, HERC5, OVOL2, IFNGR2,
TBPL1, SPA17, NUCB2, COPB2, CHD9, CASTOR1, ERN1, PIK3CB, MRPS22, G3BP1, CIMIP5, KLF7, FIZ1, RSBN1, OGFRL1, SFXN1, ELP4, URGCP, PTDSS1, NLN, MOV10, PROS1, FBXO33, RBBP7, ARAP1,
EPHB1, TRIO, LIAS, KIF23, SLC2A6, CCDC40, ZNF652, MTARC1, SPRYD4, STX18, ACP1, IQSEC1, SMARCD1, TIMP1, MCRIP2, SHLD3, NATD1, TCERG1, PPIH, L3MBTL3, CLPS, CHST11, N4BP1, SCAP, ATAD3C,
REEP6, NPTX2, PPME1, RBMXL1, SNRPD2, EIF3B, TNFSF14, DCTD, ATP6V0E1, RFWD3, NUP62, MYLK2, CYP2E1, ZSWIM7, RNF220, MLST8, ODAD1, MTCH2, ACAA2, RASD2, SOX9, ZNF268, EIF4G3, CIC, CYP20A1,
MTLN, L2HGDH, TSC2, SCRN2, ATP5MG, PTPMT1, STX17, GRID1, CALY, SLC2A8, ERLIN2, NMT1, COMMD7, ADAMTS3, SEC61A2, DDX1, STOX2, HSPA9, PGAP1, KAZALD1, MDP1, NUDT3, HOOK1, HOXB7, CRIPAK,
FLNB, INPPL1, ZNF331, YIPF6, BRD1, ERVK3-1, DNAJC5G, CEP19, SEC22A, ZNF83, PANK1, HOXA9, PGK1, SLC25A34, BMP6, ETNPPL, KLC3, ZC3HC1, GSTA4, ZDHHC2, THUMPD2, ACTN1, RECQL4, KLHDC10, MCTP1,
TAFA2, MLLT3, CCDC57, MAP3K12, NUDT19, PGBD2, ZBTB4, JAG2, FAM114A2, EXOSC6, MBTPS2, NANOS3, CELSR3, ADAM30, RIBC2, TYW1B, GZMM, RCC2, PROK2, CASP7, CADM2, TYW5, ZNF212, ASF1B, ENO2,
NADK2, ELF4, EHMT2, ALG10B, EOLA2, TAF7, BCKDHB, NXPH3, NFIB, CDKN2B, PRKCI, AMBP, AMH, SLC25A15, DNASE2, PCNX1, SUSD1, LEFTY1, PPP1R16A, NAA20, HERC4, VPS9D1, TULP3, TNFSF13B, UBXN2A,
FRAS1, TMCC2, PRDM10, CLK3, CHSY1, GNG4, ELP6, TRAM2, VPS53, ZC3H4, ZCCHC12, UHRF1, KCTD15, ZNF821, OGDH, LRRC59, LY6G6D, SAMD4A, CHAMP1, NLRP1, EXOSC2, VPS35, RPS7, GSR, FAM171B,
PCARE, GOSR1, PABIR3, CSGALNACT1, ST6GALNAC4, SLC50A1, GAB1, TMEM247, SPOCK3, ZNF668, PSMB4, BBS1, ARAF, ABHD10, VGLL4, FASTKD2, BBS4, ATP1A1, NECTIN3, HMX3, TNFRSF10A, STAT5A, ENTPD7, CTH, ABLIM2,
CEP112, MRM3, STARD10, PKMYT1, PGAM2, ELAC1, RAB27A, FST, GALNT13, PCDH15, INO80C, GTF3C4, PPP1R3D, MCM4, DUSP22, APLP1, RASGRF2, SIAE, TRAPPC10, ADH5, RTEL1, CCDC102B, ZC3H7B, TPX2, LRRC75A,
ATP5F1D, DNM2, KRAS, SORBS3, GPR135, SMYD2, DCPH1, ACOX3, SAMD3, SCARF2, DLL3, INAVA, DAD1, AKT3, HADHB, MYRF, TAOK1, DDAH2, NUDCD3, NUF2, KBTBD11, FERMT3, HCN3, NTF3, PTPN21,
KDELR3, SAAL1, CDNF, PHOSPHO2, PCLO, TMEM14C, PYGB, EGFL7, SUSD6, CENPBD1P, DUOXA2, KDM7A, MKKS, THOC1, MAN1A1, AFG1L, TTC7B, C1QTNF1, CASP2, SH3YL1, BICRA, RPL27A, COXFA4, PQBP1, PHF19,
HMOX1, C14orf119, ZNF813, PRRC2B, SNAP91, NSD3, FGF9, SAPCD2, C4orf33, RBM24, GAS1, SLU7, L1CAM, NOS3, LSM11, GPR158, MRPL39, UBC, TMCO1, GSTM3, AAGAB, EIF4A2, DDX39A, ANAPC5, WNT7A,
RYBP, PTPN7, NCBP3, INHA, IQGAP3, OTUD7B, WRAP73, GCSAML, MRPL45, S1PR1, PPHLN1, CIB2, CPSF1, MTX1, ATP5MF, TCAF1, CCN2, FBRS, BUD13, WDR82, TTC23, CLPTM1L, CFAP210, STK24, EOGT,
MBD4, UFL1, ARMH4, MAU2, GTPBP3, AGRN, CBR1, CLDN15, KPNA3, DEF6, P2RY11, LRRC71, GANAB, FOXP4, SEPHS1, ANAPC1, CASP9, APBA3, TP53BP2, STEAP2, DCDC2, INTU, QPCTL, HNRNPA2B1, USP2,
KANSL1L, SLC39A10, ADAMTSL5, ESRRA, NR2F2, MCF2L2, TCEA2, OTUD4, C1orf56, DNAH17, MEIS1, TCFL5, MRPL2, TGFBRAP1, PLEKHB2, TMEM186, ZNF181, ACTG1, SMAGP, ORMDL1, ARHGAP5, FXN, MROH6, NRSN2, GMPPA,
AVEN, WDR18, C1orf74, ZNF557, SREBF1, EIF2A, RAB5B, GDPGP1, ATPAF2, PKD2L2, USP34, CADM3, FANCI, MRAS, ZBTB1, TUBGCP6, IL18R1, TAOK2, MCEE, RGP1, CFAP77, UBE3D, ATF7-NPFF, ZYX, ZNF780A,
DNAJC10, LAMC1, CANX, TAF2, KLK2, GCK, TRIM29, TNS3, UBE2J1, MRPL28, SGMS2, EEF1AKMT4, TGOLN2, EPB41L5, USP24, GAK, GCGR, AAMDC, CCAR2, SLX4, NSD2, NTN1, ALCAM, MBD3, PORCN,
CLPP, BYSL, TRAK1, CHAC2, RGS9, RAB1A, DNAJC14, POU2F2, CEP135, EFNA2, ATP5PF, AQR, LOC645967, CLHC1, PSMD14, OSR1, ZMIZ1, CGRRF1, GRM4, NTN4, BHLHA15, TMEM200B, TIMM22, COPE, H2BC17,
MBD6, RNF213, FCRLB, PTPRA, GCLC, ALDH3A2, RUBCN, CCDC117, ATP6V0A4, CNOT12, TOX, ARL2, KPNA1, CDK11B, KIF12, RAB15, SLC30A7, BTF3L4, C1orf94, STXBP5L, RC3H1, PTPN23, MTNAP1, ZNF781, PRR19,
ZNF28, ARRDC3, SLC25A43, ADGRB2, KLRG1, KDM3B, SALL2, SLC39A1, DOK7, METTL5, AARS1, ZKSCAN2, C2, FOXP1, PSEN2, PHF14, TMEM70, THBS3, CRADD, NLRP14, NUDCD1, SLC35B3, ZNRF3, ZAR1L, PDLIM3,
BCAS3, TRPM3, RBPMS, COBL, ITGA2, INTS10, TIGD4, HIF1A, NUFIP2, LY6L, PLGRKT, ESRRG, TLL1, NCOA3, ARPC1B, ZMYM4, SLC16A7, ATP6AP2, ANKRD46, ZBTB9, KRT19, RCCD1, DCAKD, TMEM134, RTF1,
VPS52, ACOX1, RNPEPL1, ESCO2, KLHL27, ABHD8, KLHL8, TNFRSF21, PPP1R26, THOC6, SKP2, ZNF554, MAN2C1, RAI14, ZC3H12C, MTAP, ZNF320, ATXN7L1, DNLZ, DNAJC2, BPIFB2, EPS15, FBXO4, ZCCHC2, PLA2G12A,
HSPA4L, FLAD1, ASAH1, NFAT5, SMIM13, KHDC1, LRRD1, MRPL21, TIMCC, ATRIP, MUTYH, CTNNA1, DGKG, PKLR, HSPD1, INTS11, SPTBN4, RGL3, AKAIN1, ATAD5, RPRD2, RNASE4, PCNA, INPP5K, NRAS,
PLK3, FOLR1, TACC1, ANXA7, SCAMP3, MAP3K10, EZH1, FBXO36, EXOC2, LZTS2, HAVCR2, POLR2F, IFFO2, KIAA1143, CEP20, EMID1, DNASE1, ZSCAN26, NRG1, CCDC62, MECR, ARMC10, CCNH, MAP3K1, WSB1,
CLCN7, AHSA2P, DHPS, ANKMY2, FASN, RHOA, PHACTR2, PPM1L, ACSF3, AGT, NME2, IGHMBP2, DNAI7, GPRC5C, RPL4, FLCN, MACROH2A1, GCHFR, PPP4R1, JTB, STPG1, FBXL13, RUVBL2, FOS, EXOSC3,
STXBP2, LCOR, EVA1A, ZSCAN29, ASTN2, RICTOR, NAP1L3, PDS5B, GET1, PLEKHA8, KIAA1755, KNOP1, SIRT2, NONO, CGN, TMEM150C, GAS2, PJVK, ZNF460, TGS1, GGA3, SCO2, AMACR, SRRM1, PRR7,
ZBED4, DCUN1D2, C2CD5, PTRH1, DNMT3A, ACAT1, RFX4, ANTXR2, TCTN3, ESYT1, TTLL1, MAN2A1, PCSK7, CFAP36, DBR1, RBFOX1, PRKAR1B, ATP23, SH3BGR, TRPM6, SMAD6, TVP23C, SHISA5, SCRN3, PRAME,
SYNGR2, LRIF1, TF, VILL, TZMP1, FXYD5, GNB3, PGAP2, FAM227A, WSCD1, DNAI4, VPS4A, TM9SF3, NPAS1, SNX3, PTGDR, RAB11FIP3, ZNF358, CASC3, SZT2, HNRNPL, PRDX3, NEMF, SH2D3A, ILDR1,
CDHR2, CYB5D2, RPL7L1, COLGALT1, LMTK2, SLC35E2B, SLC19A1, ARHGAP11B, AP5Z1, NAPRT, SYTL1, ORC5, COMMD2, NUP85, FKBP5, CAMK1D, ZNF311, PPIL3, FAM227B, PIGZ, PLBD1, CDH2, PIP5K1A, PPP2R5A, ARHGAP45,
MYBBP1A, TMEM132A, PRKRA, ARID2, EPOR, GRM2, RASA1, GLT1D1, TEX2, MTARC2, CH25H, KASH5, VAMP1, HBS1L, TTYH1, GPCPD1, KPNA5, TMEM147, MIB1, ACP6, ZNF865, DDX60L, FKBP3, DRG2, DPYSL3,
ETNK2, GATA3, SMTNL2, ANO3, EIF3H, TLCD4-RWDD3, FANCM, USP12, XPC, PTEN, RNF215, HSD11B2, SLC12A4, OGDHL, TAGLN2, NEGR1, TTC17, ANG, MX2, ZNF816, DCTN5, GJA3, ATP5MC2, SGCB, AP3S1,
WNT9B, NEBL, VPS18, PRCP, UNC79, LSG1, ERCC4, DDB1, CASTOR3P, CEP55, MRPS2, USF2, EDEM1, HOXA1, SEMA3D, XXYLT1, NPLOC4, DLK2, SETD4, NECTIN1, PRKAG1, AIFM3, ZNF34, VWA3B, PRLH,
TMEM121, UNC119B, RRP8, RSPO1, LRAT, PLD6, POLK, KHK, RPL18, DERL2, CALD1, RIN2, AGAP3, FGF18, IL13RA1, UBE2M, ATP5MK, ABCE1, HEATR5B, KIF9, NUP155, ADRM1, FHOD1, CENPS, RIT1,
TOP2A, POLR1D, UXT, PIP4K2B, ZNF664, CRLS1, SCARF1, SEMA4B, GRIK4, SGPL1, RPL29, YJU2, BECN1, ZNF37A, ZNF383, SYBU, CDKN1C, MMAB, MSI1, P2RY6, ZNF540, ADCY3, LDAF1, RAB24, MARCHF2,
ZNF185, TSPAN9, PTPN2, POFUT3, HPCAL1, APEH, PRDM15, TXN, ADAP2, WBP2, ZNF782, ODAD3, YIPF1, RELA, LATS2, CHD7, TIGD6, CDAN1, MYD88, ALDH7A1, PHC1, YIPF3, BTBD7, MTMR4, GNAS,
SAP30L, KRTCAP3, IGSF9, SLC48A1, CDKN2A, TCOF1, SOAT2, TDG, DPYSL4, PCDH1, SLAIN1, MRPL18, ITGA3, CYB5R4, BACE1, CYB5A, FSTL3, NOMO2, INSIG2, TRMT61B, ABHD12B, RASGRP1, ARHGEF2, GTF2IRD1, ORMDL3,
PSMD9, ABITRAM, ATPSCKMT, HDAC3, PHLDA2, SOX7, RABL2B, FLT4, SART1, NEK8, SLC71A1, ZNF444, ZBED5, TGFA, POFUT4, SRSF1, REC8, MCOLN1, TEAD2, ITPRIPL1, LMLN, ARHGAP32, VRK2, CEACAM19, REEP1,
CRBN, SMURF2, ARHGEF40, IFT122, NDUFB9, TMEM101, TMEM106A, SAR1B, NBN, NCK1, KLHL26, PILRB, ARL2BP, NCOR2, DUSP11, CUL3, REXO5, PHF21A, GPALPP1, RUVBL1, GCSH, PSTK, IL1R1, S100A10, THRA,
SPHK2, CNIH3, ABCC11, UNC80, ABHD12, PPP3CA, GALNT7, CSRP1, ZNF16, GNB1, SULT1A1, GNB5, MTMR9, SLC25A16, TKT, NUTF2, TMEM272, WDR45B, TNFRSF6B, TTLL13, ANXA11, DTYMK, SRSF8, TXN2, KRT16,
RUSF1, RALYL, HDAC7, TCF25, B3GNT5, SLC25A20, RUMY2, FAM47E, TSPAN12, CENPL, NCAPG, EFCAB12, KAT8, ASPSCR1, MTHFR, TMEM33, SERBP1, TCF7L1, GPR137, SPRED1, CADM4, SMS, TMEM39A, DNAJB4, CCDC43,
KIAA1210, CTC1, KLHDC9, KLRG2, RPP21, PHACTR4, AAAS, NINJ1, ZSCAN25, ATXN7L3B, GATD1, MFN2, IDH1, ACER3, COQ9, EIF1, COMMD6, UQCC6, SULF2, RBM28, DPF2, MSL1, PNKP, ALPG, TCP1,
MOSMO, BHMT, TWNK, CARINH, ABCG1, PRKCH, LIM2, KIF15, SPIN2B, INTS12, SYNRG, PEX3, HUWE1, ZFR, C1QC, NAALADL2, CRIP2, RPL35, PIANP, NIPSNAP2, ABCC8, SYNM, MRPS16, ARL6IP1, APOO,
C6orf52, PIGT, ZSCAN31, OST4, TRAF7, STARD8, ASB7, RHBDD2, LIN37, ESAM, SIL1, ATP6V1B2, NPC1, TTF2, AKAP19, TMEM222, NXF1, MARK1, MAPKBP1, CCNF, MED20, ACVR1C, CDK5RAP1, APP, ADAM15,
GSX1, ZBTB7C, INPP5E, CLN3, TMEM74, LONP1, RRP12, PAPSS2, HNRNPU, KLHL12, ADCK5, SLC36A4, FZD1, SLC3A2, ULK1, TMPRSS2, TCF3, THEM4, PSMG1, YPEL1, RIMKLA, NDUFS7, TBC1D13, LDLR, ISCU,
PDCD10, PSMA4, SCO1, FUS, ALPI, RPL9, SCOC, SPPL3, TSSC4, HRAS, ATAD2, ATP4B, COL13A1, TM7SF3, TP53INP1, GLE1, BMP2K, IER5L, RBSN, TMEM35B, CCDC34, C2orf81, PWWP3A, MORN5, KCNQ3,
LCK, DCAF5, SERPINH1, COPS5, CAPRIN1, TPPP3, CKS1B, KYAT3, TTPAL, SERPINB6, FASTKD3, GGNBP2, KMT2E, CDC14B, AMER3, CMTR1, IL11, DDB2, OCRL, GNPAT, RPS6KA3, GTF3C5, TFAP2A, NDUFA13, CDR2,
PIGO, ZNF207, SLC25A30, MED16, PCGF3, MRPS17, UBE2K, GEMIN7, CSPP1, SOWAHD, SERINC3, PROM1, DHDDS, PPP6R1, FAM53A, ATP10A, MRGPRF, PPP2R5D, ZNF133, MICAL3, MYL12A, B3GAT3, MIX23, DNAAF4, ZCCHC7,
MLXIPL, ANKRD30BL, ZNF638, SLC25A5, SLC12A9, ACOT11, TBC1D9B, STK25, PSD3, RCAN3, EPS8L2, TMEM175, CISD2, NR5A1, PALB2, NRDC, BEST1, GTF2H4, FOSB, DCDC2C, HMGCL, CSMD2, EPB41L1, P2RX5, FBXO41,
CAPN12, TADA3, C1orf52, THUMPD3, ANXA2, TMEM234, UTP20, DNAH1, TEX14, POLE3, CARMIL2, MFRP, DRC10, MGRN1, ARHGDIA, RBMS1, ENTPD6, SPATA20, EXD2, HIC1, FAM222A, SSH2, SPATS2L, ATG9A, UTP15,
TXNDC12, NXT1, DKC1, GPSM1, SDHC, TXNDC5, KLC4, RBM33, NAA38, USE1, CBLC, ARID1B, MYADM, RTN1, BCL9, MRPS6, STK32C, BNIP1, FHL2, SPAG4, PARP6, RNF44, JUNB, PTPN14, SYDE1,
OSBPL2, TIMM23B, PPP1R13L, ERBIN, ZFHX2, FBXL17, SPTBN1, ANKDD1B, TMEM106C, PLEKHA4, TMX2, GINS1, C17orf107, GAL3ST1, KCNH6, RALY, C11orf68, ARRDC1, ELN, ISLR2, SHOX2, PTCD1, EPHA2, IGHE, CRYGN,
CENPU, SPAG7, KAT2A, RMND5B, SHROOM4, DVL3, GTF3C1, TNFSF12, PRDM16, CCNP, BRCA2, C3orf38, PAM, YTHDC2, LDHAL6A, AMDHD2, FANCL, ESPNL, TXLNA, SLC60A1, GPR78, DAB2IP, EHD2, TMEM91, TUBA1B
